# FYV5 (Fyv5p)

Organism: Saccharomyces cerevisiae
Source: TFLink, small-scale evidence

Targets (4):
- ATG14 (Atg14p): reverse transcription pcr [Yeastract]; PMID 24170807, 26649943
- ATG32 (mitophagy protein ATG32): reverse transcription pcr [Yeastract]; PMID 24170807, 26649943
- ATG8 (ubiquitin-like protein ATG8): western blot [Yeastract]; PMID 24170807, 26649943
- ATG9 (autophagy protein ATG9): reverse transcription pcr [Yeastract]; PMID 24170807, 26649943
